Organism: Mus musculus
Source: miEAA, miRPathDB GO Cellular component mature

microRNAs (2):
mmu-miR-1932 mmu-miR-450a-5p

microRNA set: condensed chromosome
